Organism: Aspergillus nidulans FGSC A4
Source: Gene Ontology annotations
Aspect: molecular function
Evidence codes: IBA biological aspect of ancestor; IEA electronic annotation

Genes annotated directly (3):
- ANIA_01523 (F1F0 ATP synthase subunit alpha): enables, IBA
- ANIA_10626 (F0F1 ATP synthase subunit alpha): enables, IBA
- pgkA (phosphoglycerate kinase pgkA): enables, IBA

Genes annotated directly: enables, IEA (10):
- ANIA_01071 (uncharacterized protein)
- ANIA_01580 (uncharacterized protein)
- ANIA_02315 (F1F0 ATP synthase subunit beta)
- ANIA_02895 (LipA and NB-ARC domain protein)
- ANIA_03881 (uncharacterized protein)
- ANIA_06955 (uncharacterized protein)
- ANIA_08322 (uncharacterized protein)
- ANIA_08545 (uncharacterized protein)
- ANIA_09426 (uncharacterized protein)
- snf4 (AMP-activated serine/threonine-protein kinase regulatory subunit SNF4)

GO term: ADP binding
Binding to ADP, adenosine 5'-diphosphate.
Identifier: GO:0043531
Synonyms: adenosine 5'-diphosphate binding; adenosine diphosphate binding
Parent terms: is a adenyl ribonucleotide binding; is a anion binding
